Set: calcium channel inhibitor activity
Species: Homo sapiens
Database: Harmonizome dataset GO Molecular Function Annotations 2025
Description: Stops, prevents, or reduces the activity of a calcium channel. (Gene Ontology, GO_0019855)
Link: http://amigo.geneontology.org/amigo/term/GO:0019855
Set type: molecular function
Association: gene-molecular function associations from curated gene annotations
Measurement: association by literature curation

Genes (12):
CALM1, MCUB, SLC30A1, AMBP, ITPR1, TNNI3, PACSIN3, YWHAE, FKBP1B, MICU1, PHPT1, CALM2
